Organism: Danio rerio
Source: FishEnrichr library GO Biological Process 2018
Set type: genes annotated to a Gene Ontology biological process

Genes (49):
- cdk12 (cyclin dependent kinase 12)
- cdk13 (cyclin dependent kinase 13)
- cdk9 (cyclin dependent kinase 9)
- cpsf3 (cleavage and polyadenylation specific factor 3)
- elof1 (elongation factor 1)
- elp2 (elongator acetyltransferase complex subunit 2)
- ercc2 (ERCC excision repair 2, TFIIH core complex helicase subunit)
- ercc3 (ERCC excision repair 3, TFIIH core complex helicase subunit)
- foxd3 (forkhead box D3)
- gtf2a1 (general transcription factor IIA, 1)
- gtf2a1l (general transcription factor IIA subunit 1 like)
- gtf2e2 (general transcription factor IIE subunit 2)
- gtf2h1 (general transcription factor IIH subunit 1)
- lhx1a (LIM homeobox 1a)
- LOC571865
- med18 (mediator of RNA polymerase II transcription, subunit 18 homolog (yeast))
- med30 (mediator complex subunit 30)
- nfat5a (nuclear factor of activated T cells 5a)
- nfat5b (nuclear factor of activated T cells 5b)
- nfatc1 (nuclear factor of activated T cells 1)
- nfatc2a (nuclear factor of activated T cells 2a)
- nfatc3a (nuclear factor of activated T cells 3a)
- nfatc3b (nuclear factor of activated T cells 3b)
- nfatc4 (nuclear factor of activated T cells 4)
- nr1i2 (nuclear receptor subfamily 1, group I, member 2)
- pbrm1 (polybromo 1)
- pbrm1l (polybromo 1, like)
- pcf11 (PCF11 cleavage and polyadenylation factor subunit)
- pcid2 (PCI domain containing 2)
- polr2d (RNA polymerase II subunit D)
- polr2g (RNA polymerase II subunit G)
- polr2i (RNA polymerase II subunit I)
- rbmx (RNA binding motif protein X-linked)
- setx (senataxin)
- snapc1a (small nuclear RNA activating complex, polypeptide 1a)
- snapc1b (small nuclear RNA activating complex, polypeptide 1b)
- ssu72 (SSU72 homolog, RNA polymerase II CTD phosphatase)
- supt16h (SPT16 homolog, facilitates chromatin remodeling subunit)
- supt5h (SPT5 homolog, DSIF elongation factor subunit)
- supt6h (SPT6 homolog, histone chaperone and transcription elongation factor)
- taf2 (TAF2 RNA polymerase II, TATA box binding protein (TBP)-associated factor)
- taf6 (TAF6 RNA polymerase II, TATA box binding protein (TBP)-associated factor)
- taf6l (TAF6-like RNA polymerase II, p300/CBP-associated factor (PCAF)-associated factor)
- taf9 (TAF9 RNA polymerase II, TATA box binding protein (TBP)-associated factor)
- tbp (TATA box binding protein)
- tbpl1 (TBP-like 1)
- tbpl2 (TATA box binding protein like 2)
- xbp1 (X-box binding protein 1)
- zgc:114119 (zgc:114119)

Gene set: transcription from RNA polymerase II promoter (GO:0006366)
